# QUINOCIDE

Organism: Homo sapiens
Source: Probes & Drugs

Targets (4):
- FFP: biochemical pActivity 4.1
- KMT2A (lysine methyltransferase 2A): biochemical pActivity 4.55
- MEN1 (menin 1): biochemical pActivity 4.55
- RORC (RAR related orphan receptor C): biochemical pActivity 5.08
